Organism: Homo sapiens
Source: miEAA, miRBase Seed family mature

microRNAs (1):
hsa-miR-1258

microRNA set: GUUAGGA
